# regulation of synaptic vesicle exocytosis

Organism: Homo sapiens
Source: Harmonizome dataset GO Biological Process Annotations 2025
Set type: biological process
Association: gene-biological process associations from curated gene annotations
Measurement: association by literature curation

Any process that modulates the frequency, rate or extent of synaptic vesicle exocytosis. (Gene Ontology, GO_2000300)

Genes (22):
RAP1B NLGN1 LRRK2 RIMS2 SEPTIN5 PREPL RAB5A RIMS1 SYT2 RIMS4 SYT1 DTNBP1 RAB3GAP1 SYT5 SLC4A8 RIMS3 FMR1 SYN1 RAP1A SYT8 VPS18 SYT13

Link: http://amigo.geneontology.org/amigo/term/GO:2000300
